Structure: long bone diaphysis
Species: Mus musculus
Database: Alliance of Genome Resources curated wild-type expression
Identifier: EMAPA:35504
Parent terms: part of long bone
Aspect: anatomical structure

Genes expressed here (10):
- Mmp13 (matrix metallopeptidase 13): (TS28, RNA in situ) PMID:7669731
- Arf6 (ARF GTPase 6): (TS27, RNA in situ) PMID:21069828
- Alpl (alkaline phosphatase, liver/bone/kidney): (TS28, immunohistochemistry) PMID:24948010
- Osr2 (odd-skipped related 2): (TS27, RNA in situ) PMID:23872338
- Tmem119 (transmembrane protein 119): (TS28, northern) PMID:20025746
- Dlx3 (distal-less homeobox 3): (TS28, RT-PCR) PMID:24948010
- Timp1 (tissue inhibitor of metalloproteinase 1): (TS28, northern) PMID:11052264
- Timp2 (tissue inhibitor of metalloproteinase 2): (TS28, northern) PMID:11052264
- Timp3 (tissue inhibitor of metalloproteinase 3): (TS28, northern) PMID:11052264
- Runx2 (runt related transcription factor 2): (TS28, northern) PMID:20025746
